Organism: Candida albicans SC5314
Source: Gene Ontology annotations
Aspect: cellular component
Evidence codes: IBA biological aspect of ancestor; IEA electronic annotation

Genes annotated directly (3):
- CAALFM_C603290WA (uncharacterized protein): part of, IEA; IBA
- RPD31 (histone deacetylase): part of, IEA; IBA
- HOS2 (histone deacetylase): part of, IEA; IBA

Genes annotated directly: part of, IBA (8):
- HAT2 (Hat2p)
- UME1 (Ume1p)
- RPD3 (Rpd3p)
- HOS1 (histone deacetylase)
- CAALFM_C502620CA (uncharacterized protein)
- CAALFM_C205510CA (uncharacterized protein)
- SET3 (histone-binding protein)
- CAALFM_C209880CA (uncharacterized protein)

GO term: Rpd3L-Expanded complex
A protein complex that contains a histone deacetylase and is part of the chromatin remodeling machinery. In Saccharomyces cerevisiae this complex contains the Rpd3p, Sin3p, Ume1p, Pho23p, Sap30p, Sds3p, Cti6p, Rxt2p, Rxt3p, Dep1p, Ume6p, Ash1p, Dot6p, Snt1, Sif2p, Set3p, Hos2p, Tos4p and Tod6p proteins.
Identifier: GO:0070210
Synonyms: Clr6-LE complex
Parent terms: is a histone deacetylase complex; part of nuclear chromosome; part of chromatin
